# NNC55-0396

Organism: Homo sapiens
Source: DGIdb

Targets (4):
- CATSPER1 (cation channel sperm associated 1): blocker; GuideToPharmacology
- CATSPER2 (cation channel sperm associated 2): blocker; GuideToPharmacology
- CATSPER3 (cation channel sperm associated 3): blocker; GuideToPharmacology
- CATSPER4 (cation channel sperm associated 4): blocker; GuideToPharmacology
